Gene list: striated muscle contraction
Species: Homo sapiens
Database: Harmonizome dataset GO Biological Process Annotations 2025
Description: A process in which force is generated within striated muscle tissue, resulting in the shortening of the muscle. Force generation involves a chemo-mechanical energy conversion step that is carried out by the actin/myosin complex activity, which generates force through ATP hydrolysis. Striated muscle is a type of muscle in which the repeating units (sarcomeres) of the contractile myofibrils are arranged in registry throughout the cell, resulting in transverse or oblique striations observable at the level of the light microscope. (Gene Ontology, GO_0006941)
Link: http://amigo.geneontology.org/amigo/term/GO:0006941
Set type: biological process
Association: gene-biological process associations from curated gene annotations
Measurement: association by literature curation

Genes (56):
- STAC2 (SH3 and cysteine rich domain 2)
- ARHGEF11 (Rho guanine nucleotide exchange factor 11)
- TNNT1 (troponin T1, slow skeletal type)
- SCN3B (sodium voltage-gated channel beta subunit 3)
- TCAP (titin-cap)
- NANOS1 (nanos C2HC-type zinc finger 1)
- RCSD1 (RCSD domain containing 1)
- ATP1A2 (ATPase Na+/K+ transporting subunit alpha 2)
- TNNT2 (troponin T2, cardiac type)
- LOC112694756 (uncharaterized LOC112694756)
- DTNA (dystrobrevin alpha)
- SMPX (small muscle protein X-linked)
- MYL2 (myosin light chain 2)
- LMOD3 (leiomodin 3)
- MYH7 (myosin heavy chain 7)
- RYR3 (ryanodine receptor 3)
- TNNI1 (troponin I1, slow skeletal type)
- TTR (transthyretin)
- CHRNA1 (cholinergic receptor nicotinic alpha 1 subunit)
- CASQ2 (calsequestrin 2)
- MYH8 (myosin heavy chain 8)
- DMD (dystrophin)
- JSRP1 (junctional sarcoplasmic reticulum protein 1)
- SCN1B (sodium voltage-gated channel beta subunit 1)
- STAC3 (SH3 and cysteine rich domain 3)
- SCN4B (sodium voltage-gated channel beta subunit 4)
- MYH14 (myosin heavy chain 14)
- TNNT3 (troponin T3, fast skeletal type)
- TPM1 (tropomyosin 1)
- TNNC2 (troponin C2, fast skeletal type)
- RYR2 (ryanodine receptor 2)
- KCNQ1 (potassium voltage-gated channel subfamily Q member 1)
- MYL4 (myosin light chain 4)
- MYH6 (myosin heavy chain 6)
- SLC8A1 (solute carrier family 8 member A1)
- RYR1 (ryanodine receptor 1)
- MYLK2 (myosin light chain kinase 2)
- ATP1B1 (ATPase Na+/K+ transporting subunit beta 1)
- KCNH2 (potassium voltage-gated channel subfamily H member 2)
- PGAM2 (phosphoglycerate mutase 2)
- PIK3CA (phosphatidylinositol-4,5-bisphosphate 3-kinase catalytic subunit alpha)
- CSRP3 (cysteine and glycine rich protein 3)
- TNNI2 (troponin I2, fast skeletal type)
- KLHL41 (kelch like family member 41)
- KCNE5 (potassium voltage-gated channel subfamily E regulatory subunit 5)
- SCN2B (sodium voltage-gated channel beta subunit 2)
- SCN5A (sodium voltage-gated channel alpha subunit 5)
- MYL3 (myosin light chain 3)
- GRK2 (G protein-coupled receptor kinase 2)
- MYH3 (myosin heavy chain 3)
- TNNI3 (troponin I3, cardiac type)
- MYBPC3 (myosin binding protein C3)
- STAC (SH3 and cysteine rich domain)
- GAA (alpha glucosidase)
- PVALEF (parvalbumin like EF-hand containing)
- CCDC78 (coiled-coil domain containing 78)
